Herniated Abdominal Wall MP:0000757
Mus musculus, Enrichr library MGI Mammalian Phenotype Level 4 2024

Set type: genes associated with a phenotype
Resource: http://www.informatics.jax.org/

Genes (18):
- Aebp1 (AE binding protein 1)
- Alx4 (aristaless-like homeobox 4)
- Bmp1 (bone morphogenetic protein 1)
- Bmp2 (bone morphogenetic protein 2)
- Cdkn1c (cyclin dependent kinase inhibitor 1C)
- Cyp26a1 (cytochrome P450, family 26, subfamily a, polypeptide 1)
- Efemp1 (epidermal growth factor-containing fibulin-like extracellular matrix protein 1)
- Gli3 (GLI-Kruppel family member GLI3)
- Lrp1 (low density lipoprotein receptor-related protein 1)
- Nat8 (N-acetyltransferase 8 (GCN5-related))
- Nuak1 (NUAK family, SNF1-like kinase, 1)
- Pdgfra (platelet derived growth factor receptor, alpha polypeptide)
- Pls3 (plastin 3 (T-isoform))
- Rpl38 (ribosomal protein L38)
- Scrib (scribbled planar cell polarity)
- Sec24b (SEC24 homolog B, COPII coat complex component)
- Slc27a4 (solute carrier family 27 (fatty acid transporter), member 4)
- Slit3 (slit guidance ligand 3)
